Organism: Mus musculus
Source: miEAA, miRTarBase mature

microRNAs (1):
mmu-miR-324-3p

microRNA set: Col12a1
